Organism: Mus musculus
Source: miEAA, miRWalk GO mature

microRNAs (12):
mmu-miR-149-5p, mmu-miR-223-3p, mmu-miR-541-5p, mmu-miR-124-3p, mmu-miR-181a-5p, mmu-miR-362-5p, mmu-miR-9-5p, mmu-miR-15a-5p, mmu-miR-24-3p, mmu-miR-297a-5p, mmu-miR-7b-5p, mmu-miR-758-3p

microRNA set: GO0004768 stearoyl coa 9 desaturase activity
